# Circadian rhythm pathway

Organism: Homo sapiens
Source: Harmonizome dataset PID Pathways
Set type: pathway
Association: protein-pathway associations from curated pathways
Measurement: association by literature curation

Genes (15):
- CRY1 (cryptochrome circadian regulator 1)
- CHEK1 (checkpoint kinase 1)
- ATR (ATR checkpoint kinase)
- CLOCK (clock circadian regulator)
- PER2 (period circadian regulator 2)
- CRY2 (cryptochrome circadian regulator 2)
- NPAS2 (neuronal PAS domain protein 2)
- DELEC1 (deleted in esophageal cancer 1)
- WDR5 (WD repeat domain 5)
- NONO (non-POU domain containing octamer binding)
- BHLHE40 (basic helix-loop-helix family member e40)
- NR1D1 (nuclear receptor subfamily 1 group D member 1)
- PER1 (period circadian regulator 1)
- BMAL1 (basic helix-loop-helix ARNT like 1)
- TIMELESS (timeless circadian regulator)

Link: http://public.ndexbio.org/#/network/ffb11b85-6190-11e5-8ac5-06603eb7f303
